Organism: Caenorhabditis elegans
Source: Alliance of Genome Resources curated wild-type expression

Genes expressed here (4):
- dpy-11 (Thioredoxin-related transmembrane protein 1): (Nematoda Life Stage, in situ reporter) PMID:11874914
- mab-20 (Semaphorin-2A): (Nematoda Life Stage, in situ reporter) PMID:10648234
- plx-1 (Sema domain-containing protein): (Nematoda Life Stage, in situ reporter) PMID:15073148; (Nematoda Life Stage, in situ reporter) PMID:11959816
- eff-1 (Protein kinase domain-containing protein): (Nematoda Life Stage, in situ reporter) PMID:11879640

Further genes annotated to more specific terms (1):
lin-29

Structure: R3_hyp
Male sensory ray 3 hypodermal cell, fuses with other ray hypodermal cells to form the tail seam
Identifier: WBbt:0004795
Parent terms: is a set precursor
Child terms with annotated genes: R3L_hyp (1)
